Organism: Macaca mulatta
Source: Gene Ontology annotations
Aspect: biological process
Evidence codes: IEA electronic annotation

Genes annotated directly (3):
- FYN (FYN proto-oncogene, Src family tyrosine kinase): involved in, IEA
- KCNN4 (potassium calcium-activated channel subfamily N member 4): involved in, IEA
- PRNP (prion protein): involved in, IEA

Further genes annotated to more specific terms (2):
- GRM6 (glutamate metabotropic receptor 6)
- MS4A1 (membrane spanning 4-domains A1)

GO term: regulation of calcium ion import across plasma membrane
Any process that modulates the frequency, rate or extent of calcium ion import across plasma membrane.
Identifier: GO:1905664
Parent terms: is a regulation of calcium ion import; is a regulation of calcium ion transmembrane transport
Regulates: regulates calcium ion import across plasma membrane
Child terms with annotated genes: positive regulation of calcium ion import across plasma membrane (2)
